Mef2c (myocyte enhancer factor 2C)
Mus musculus, TransmiR v3, literature

Activated microRNAs (4):
- mmu-mir-1: PMID 18093911
- mmu-mir-133a: PMID 18093911, 26512955
- mmu-mir-133a-1: feedback loop; PMID 18093911
- mmu-mir-1a-2: PMID 18093911
